GO term: autophagy of mitochondrion
Species: Xenopus laevis
Database: Gene Ontology annotations
Description: The autophagic process in which mitochondria are delivered to a type of vacuole and degraded in response to changing cellular conditions.
Identifier: GO:0000422
Parent terms: is a autophagy
Child terms with annotated genes: mitophagy (9)
Aspect: biological process
Evidence codes: ISS sequence or structural similarity

Genes annotated directly (3):
- cisd2.S (CDGSH iron sulfur domain 2 S homeolog): acts upstream of or within, ISS
- fundc1.S (FUN14 domain containing 1 S homeolog): acts upstream of or within, ISS
- cisd2.L (CDGSH iron sulfur domain 2 L homeolog): acts upstream of or within, ISS

Further genes annotated to more specific terms (9):
atg4b.L, atg4d.L, nipsnap1.L, nipsnap1.S, nipsnap2.L, nipsnap2.S, nipsnap3a.L, nipsnap3a.S, rimoc1.L
